Organism: Mus musculus
Source: Gene Ontology annotations
Aspect: biological process
Evidence codes: IEA electronic annotation; IMP mutant phenotype; ISO sequence orthology

Genes annotated directly (4):
- Dchs1 (dachsous cadherin related 1): involved in, IEA; ISO
- Eng (endoglin): acts upstream of or within, IMP (occurs in endocardial cushion) PMID:19703439
- Notch1 (notch 1): involved in, IMP PMID:20890042
- Snai2 (snail family zinc finger 2): involved in, IMP (occurs in atrioventricular canal) PMID:18663143

GO term: cell migration involved in endocardial cushion formation
The orderly movement of a cell from one site to another that will contribute to the formation of an endocardial cushion. The endocardial cushion is a specialized region of mesenchymal cells that will give rise to the heart septa and valves.
Identifier: GO:0003273
Parent terms: is a cell migration involved in heart development; part of endocardial cushion formation
